# GOMF_CROSSOVER_JUNCTION_DNA_ENDONUCLEASE_ACTIVITY

Organism: Mus musculus
Source: MSigDB 2026.2.Mm, GO molecular function

crossover junction DNA endonuclease activity

Members (6):
- Eme1 (essential meiotic structure-specific endonuclease 1)
- Gen1 (GEN1, Holliday junction 5' flap endonuclease)
- Mus81 (MUS81 structure-specific endonuclease subunit)
- Rad51c (RAD51 paralog C)
- Slx1b (structure-specific endonuclease subunit SLX1B)
- Xrcc3 (X-ray repair complementing 3)

Exact source: GO:0008821
